Organism: Homo sapiens
Source: CellMarker 2.0
Tissue: Bladder
Condition: Bladder Cancer

Marker genes (2):
- CD79A (CD79a molecule): experiment (PMID 33033240)
- MS4A1 (membrane spanning 4-domains A1): experiment (PMID 33033240)

Cell type: Follicular B cell, Bladder, Bladder Cancer
Cell Ontology: CL:0000843
Papers: Single-cell RNA sequencing highlights the role of inflammatory cancer-associated fibroblasts in bladder urothelial carcinoma. Nature communications 2020 (PMID 33033240)
